# FGGY

Organism: Homo sapiens
Source: Harmonizome dataset Pathway Commons Protein-Protein Interactions
Set type: interacting protein
Association: protein-protein associations from low-throughput or high-throughput protein-protein interaction data
Measurement: association by data aggregation

FGGY carbohydrate kinase domain containing. This gene encodes a protein that phosphorylates carbohydrates such as ribulose, ribitol, and L-arabinitol. Genome-wide association studies in some populations have found an association between polymorphisms in this gene and sporadic amyotrophic lateral sclerosis, but studies of other populations have not been able to replicate this association. Alternative splicing results in multiple transcript variants. [provided by RefSeq, May 2013] (NCBI Entrez Gene Database, 55277)

Genes (1):
NRF1

Link: http://www.ncbi.nlm.nih.gov/gene/55277
